Organism: Homo sapiens
Source: miEAA, miRWalk GO mature

microRNAs (65):
- hsa-let-7a-5p
- hsa-let-7b-5p
- hsa-let-7c-5p
- hsa-let-7d-5p
- hsa-let-7e-5p
- hsa-miR-106b-5p
- hsa-miR-10a-5p
- hsa-miR-1180-3p
- hsa-miR-1226-3p
- hsa-miR-124-3p
- hsa-miR-125b-5p
- hsa-miR-1260b
- hsa-miR-128-3p
- hsa-miR-1296-5p
- hsa-miR-1303
- hsa-miR-1307-3p
- hsa-miR-132-3p
- hsa-miR-139-5p
- hsa-miR-140-3p
- hsa-miR-149-5p
- hsa-miR-15b-5p
- hsa-miR-16-5p
- hsa-miR-17-3p
- hsa-miR-17-5p
- hsa-miR-182-3p
- hsa-miR-182-5p
- hsa-miR-183-5p
- hsa-miR-186-5p
- hsa-miR-18a-5p
- hsa-miR-193b-3p
- hsa-miR-196a-3p
- hsa-miR-196b-5p
- hsa-miR-218-5p
- hsa-miR-22-3p
- hsa-miR-221-3p
- hsa-miR-23a-3p
- hsa-miR-23b-3p
- hsa-miR-24-3p
- hsa-miR-25-3p
- hsa-miR-26a-5p
- hsa-miR-26b-5p
- hsa-miR-27a-3p
- hsa-miR-27b-3p
- hsa-miR-296-3p
- hsa-miR-29a-3p
- hsa-miR-29b-3p
- hsa-miR-30b-5p
- hsa-miR-30c-2-3p
- hsa-miR-30c-5p
- hsa-miR-320a-3p
- hsa-miR-324-3p
- hsa-miR-324-5p
- hsa-miR-330-3p
- hsa-miR-421
- hsa-miR-425-5p
- hsa-miR-484
- hsa-miR-615-3p
- hsa-miR-652-3p
- hsa-miR-744-5p
- hsa-miR-877-5p
- hsa-miR-92a-3p
- hsa-miR-92b-3p
- hsa-miR-96-5p
- hsa-miR-98-5p
- hsa-miR-99a-5p

microRNA set: GO0015935 small ribosomal subunit
